Organism: Gallus gallus
Source: Gene Ontology annotations
Aspect: biological process
Evidence codes: IBA biological aspect of ancestor; IEA electronic annotation

Genes annotated directly (2):
- CLEC16A (C-type lectin domain family 16 member A): involved in, IBA
- TECPR1 (tectonin beta-propeller repeat containing 1): involved in, IEA

Further genes annotated to more specific terms (7):
- A0A8V0YDX3
- FYCO1 (FYVE and coiled-coil domain autophagy adaptor 1)
- RUBCN (rubicon autophagy regulator)
- RUFY4 (RUN and FYVE domain containing 4)
- SMCR8 (Smith-Magenis syndrome chromosome region, candidate 8)
- TOM1 (target of myb1 membrane trafficking protein)
- UBQLN4 (ubiquilin 4)

GO term: regulation of autophagosome maturation
Any process that modulates the frequency, rate or extent of autophagosome maturation.
Identifier: GO:1901096
Synonyms: regulation of autophagic vacuole fusion; regulation of autophagosome fusion
Parent terms: is a regulation of macroautophagy; is a regulation of organelle organization; is a regulation of protein-containing complex disassembly
Regulates: regulates autophagosome maturation
Child terms with annotated genes: negative regulation of autophagosome maturation (3); positive regulation of autophagosome maturation (5)
